Organism: Caenorhabditis elegans
Source: WormEnrichr library Coexpression Predicted GO Cellular Component 2018
Set type: genes predicted for the term from their co-expression with genes already linked to it

Genes (165):
C09B9.85, glct-6, ZK507.3, gsp-3, msd-4, Y106G6D.4, twk-37, C10G11.8, F38E1.3, ZK970.8, C26E6.1, B0524.2, hsp-4, F26A1.4, T09B4.7, cpb-1, htas-1, spe-9, elo-7, ttbk-2.1, glna-1, elo-8, spch-2, Y71F9AL.2, fog-3,
exl-1, kin-35, C08F8.6, ptp-5.1, C09D4.3, Y106G6E.1, ttbk-2.2, cyn-2, F26A1.3, T11F8.4, sec-23, Y39G8C.2, Y71G12B.27, B0207.7, ZK666.8, cul-3, C33F10.12, alg-3, R06F6.8, klp-17, tank-1, H05L14.1, cdc-25.4, C55C3.8, W02B12.12,
spe-44, fis-1, F59A6.4, C50F4.10, gsp-4, T05F1.8, spe-55, M05D6.1, C14A4.13, C28A5.6, K09E4.1, C28F5.4, acdh-4, spch-3, tag-329, C50H2.7, best-6, ZK945.8, pad-1, F35C11.3, Y38H8A.4, best-12, C56A3.8, msd-3, C34B2.3,
dot-1.3, Y69F12A.1, hasp-2, gskl-2, R10D12.10, C55B7.10, best-25, C27D8.1, lido-17, K07A3.3, spe-6, ttbk-8.1, Y44A6D.5, W06F12.3, sulp-6, tsp-19, F23C8.8, ZK596.2, ttbk-8.2, msd-2, lido-16, C14C10.1, R13H9.6, cyc-2.2, F41G3.5,
C06A8.6, C03C10.2, gcy-12, T15B12.2, ZK354.6, pck-3, men-1, W03A5.1, spch-1, ant-1.4, F33D11.7, frk-1, F25F2.1, C27D6.11, best-26, T05A7.6, obr-2, F36H12.9, tag-191, alg-4, M7.7, ben-1, F21F3.2, K11C4.1, W03G9.5,
copa-1, T19D12.5, tsp-18, msd-1, smz-1, spe-4, K06H7.8, C49C8.1, aman-3, ZK507.1, best-10, C05C12.1, cdc-37, D2045.5, glo-4, paf-1, ZC581.2, ZK354.2, acdh-8, spe-41, B0218.5, F32B4.2, sams-5, tag-344, T05C12.1,
best-11, F53C3.1, Y73B6A.1, kmo-2, spe-11, D2024.1, ZK177.2, cpb-2, fer-1, smz-2, C02G6.2, Y65B4A.9, Y47G6A.13, hpo-29, his-70

Gene set: pseudopodium (GO:0031143)
